microRNA set: NONHSAG004455
Species: Homo sapiens
Database: miEAA, NPInter mature

microRNAs (20):
hsa-miR-106a-3p, hsa-miR-142-3p, hsa-miR-186-3p, hsa-miR-188-3p, hsa-miR-192-3p, hsa-miR-196b-3p, hsa-miR-215-5p, hsa-miR-299-3p, hsa-miR-302a-3p, hsa-miR-302b-3p, hsa-miR-302d-3p, hsa-miR-330-3p, hsa-miR-376c-3p, hsa-miR-506-3p, hsa-miR-520e-3p, hsa-miR-526b-3p, hsa-miR-5590-3p, hsa-miR-6835-3p, hsa-miR-6866-3p, hsa-miR-93-3p
